# negative regulation of plus-end directed microtubule sliding

Organism: Schizosaccharomyces pombe
Source: Gene Ontology annotations
Aspect: biological process
Evidence codes: IDA direct assay

Any process that stops, prevents, or reduces the frequency, rate, or extent of plus-end directed microtubule sliding.

Genes annotated directly (1):
- ase1 (antiparallel microtubule cross-linking factor Ase1): involved in, IDA PMID:21892183

Identifier: GO:0062168
Parent terms: is a negative regulation of cellular process; is a regulation of plus-end directed microtubule sliding
Regulates: negatively regulates plus-end directed microtubule sliding
